L-homocysteine catabolic process
Mus musculus, Gene Ontology annotations

The chemical reactions and pathways resulting in the breakdown of L-homocysteine, the amino acid alpha-amino-gamma-mercaptobutanoic acid.

Identifier: GO:0043418
Synonyms: homocysteine breakdown; homocysteine catabolism; homocysteine degradation
Parent terms: is a sulfur amino acid catabolic process; is a amino acid catabolic process; is a homocysteine metabolic process; is a non-proteinogenic amino acid catabolic process
Aspect: biological process
Evidence codes: IBA biological aspect of ancestor; IEA electronic annotation; ISO sequence orthology; ISS sequence or structural similarity

Genes annotated directly (3):
- Blmh (bleomycin hydrolase): involved in, IBA
- Cbs (cystathionine beta-synthase): involved in, ISS; ISO; IEA
- Mtrr (5-methyltetrahydrofolate-homocysteine methyltransferase reductase): involved in, ISO
